PD168162
Homo sapiens, Probes & Drugs

Targets (4):
- CCNY (cyclin Y): biochemical pActivity 7.31
- CDK2 (cyclin dependent kinase 2): biochemical pActivity 7.69
- CDK14 (cyclin dependent kinase 14): covalent; biochemical pActivity 7.31
- CDK16 (cyclin dependent kinase 16): biochemical pActivity 7.33
